Organism: Homo sapiens
Source: miEAA, miRTarBase mature

microRNAs (18):
- hsa-miR-6808-5p
- hsa-miR-211-3p
- hsa-miR-6893-5p
- hsa-miR-4514
- hsa-miR-4448
- hsa-miR-130b-5p
- hsa-miR-4763-3p
- hsa-miR-6768-5p
- hsa-miR-1207-5p
- hsa-miR-940
- hsa-miR-374a-3p
- hsa-miR-6736-3p
- hsa-miR-4692
- hsa-miR-7845-5p
- hsa-miR-361-5p
- hsa-miR-3667-3p
- hsa-miR-4753-3p
- hsa-miR-6734-3p

microRNA set: VEGFB
